Gene set: Human rhinovirus A77 3D
Species: Homo sapiens
Database: Enrichr library Virus-Host PPI P-HIPSTer 2020
Set type: human proteins that interact, or are predicted to interact, with a virus or viral protein
Resource: http://phipster.org/

Genes (13):
TP53, APP, CUL3, NPM1, YWHAZ, CBX5, SPTAN1, CDK2, ING2, GRB2, TERF2, STAT3, CUL1
